enhanced S-cone syndrome
Mus musculus, Rat Genome Database disease ontology annotations

A retinal disease that is characterized by early onset night blindness, hypersensitivity to blue light, and in some cases a more general retinal degeneration.

Identifier: DOID:0090059
Synonyms: clumped pigmentary retinal degeneration; ESCS; Favre hyaloideoretinal degeneration; Goldmann-Favre syndrome; retinoschisis with early hemeralopia
Parent terms: is a autosomal recessive disease; is a syndrome; is a retinal degeneration; is a Vision Disorders; is a Hereditary Eye Diseases
Child terms with annotated genes: enhanced S-cone syndrome 1 (1); enhanced S-cone syndrome 2 (1)
Evidence codes: IAGP association of genotype and phenotype; IDA direct assay; ISO sequence orthology

Genes annotated directly (3):
- Nrl (neural retina leucine zipper gene): IAGP from MouseDO; ISO from ClinVar PMID:11694879
- Prph2 (peripherin 2): IDA PMID:23650562
- Nr2e3 (nuclear receptor subfamily 2, group E, member 3): IAGP from MouseDO; ISO from CTD; ISO from ClinVar PMID:10655056
